Organism: Mus musculus
Source: miEAA, GO Annotations indirect mature

microRNAs (33):
mmu-miR-340-5p, mmu-miR-329-3p, mmu-miR-7b-5p, mmu-miR-3069-5p, mmu-miR-149-5p, mmu-miR-466e-5p, mmu-miR-24-3p, mmu-miR-324-3p, mmu-miR-297c-5p, mmu-miR-124-3p, mmu-miR-466p-5p, mmu-miR-362-5p, mmu-miR-26a-5p, mmu-miR-758-3p, mmu-miR-466d-5p, mmu-miR-9-5p, mmu-miR-297a-5p, mmu-miR-297b-5p, mmu-miR-466i-3p, mmu-miR-1198-5p, mmu-miR-466i-5p, mmu-miR-15a-5p, mmu-miR-1264-3p, mmu-miR-511-3p, mmu-miR-362-3p,
mmu-miR-5134-5p, mmu-miR-466k, mmu-miR-125b-5p, mmu-miR-541-5p, mmu-miR-466l-5p, mmu-miR-1187, mmu-miR-466a-5p, mmu-miR-1958

microRNA set: ubiquitin-dependent protein catabolic process via the multivesicular body sorting pathway (GO:0043162)
